Dendritic cells, Ovary
Mus musculus, singleCellBase

Subtypes: Monocyte-related genes and DC genes; DC activation genes
Papers: Human in vivo-generated monocyte-derived dendritic cells and macrophages cross-present antigens through a vacuolar pathway
Tissue: Ovary

Markers, PMID 29967419 (5):
- Lmx1a (LIM homeobox transcription factor 1 alpha)
- CD1c
- HLA-
- Itgax (integrin alpha X)
- Fcgr3 (Fc receptor, IgG, low affinity III)

Markers, PMID 29967419 (10):
FCGR2B., Fcer1a, Clec10a, S100a9, Fcna, Vcan, FCGR1B, Ifitm2, FCGR1A, CD1C

Markers, PMID 29967419 (10):
- FCGR2B.
- FCGR1B
- Fcna (ficolin A)
- Clec10a (C-type lectin domain family 10, member A)
- Vcan (versican)
- Fcer1a (Fc receptor, IgE, high affinity I, alpha polypeptide)
- FCGR1A
- S100a9 (S100 calcium binding protein A9 (calgranulin B))
- Ifitm2 (interferon induced transmembrane protein 2)
- CD1C

Markers, PMID 29967419 (6):
IDO1., Lamp3, Cd83, Ccl19, Ccr7, Marcksl1
